SPMIP8 (Homo sapiens): relations recorded in MSigDB transcription factor motif sets

SPMIP8 has its expression controlled by PITX2; TCF12.